# Cornelia de Lange syndrome 6

Organism: Xenopus tropicalis
Source: Alliance of Genome Resources disease annotations
Evidence codes: IEA electronic annotation

A Cornelia de Lange syndrome characterized by malformations affecting multiple systems that has material basis in heterozygous mutation in the BRD4 gene on chromosome 19p13.

Associated genes (1):
- brd4 (bromodomain containing 4): implicated via orthology, IEA based on BRD4 (Hsa)

Identifier: DOID:0060970
Synonyms: CDLS6
Parent terms: is a autosomal dominant disease; is a Cornelia de Lange syndrome
